# ribonucleoprotein complex localization

Organism: Mus musculus
Source: miEAA, miRPathDB GO Biological process mature

microRNAs (3):
- mmu-miR-1a-3p
- mmu-miR-206-3p
- mmu-miR-222-3p
